microRNA set: Synthesis of pyrophosphates in the cytosol
Species: Homo sapiens
Database: miEAA, miRPathDB Reactome mature

microRNAs (4):
hsa-miR-125a-5p hsa-miR-1296-3p hsa-miR-4291 hsa-miR-7973
